PRAME
Homo sapiens, Harmonizome dataset Pathway Commons Protein-Protein Interactions

preferentially expressed antigen in melanoma. This gene encodes an antigen that is preferentially expressed in human melanomas and that is recognized by cytolytic T lymphocytes. It is not expressed in normal tissues, except testis. The encoded protein acts as a repressor of retinoic acid receptor, and likely confers a growth advantage to cancer cells via this function. Alternative splicing results in multiple transcript variants. [provided by RefSeq, Apr 2014] (NCBI Entrez Gene Database, 23532)

Link: http://www.ncbi.nlm.nih.gov/gene/23532
Set type: interacting protein
Association: protein-protein associations from low-throughput or high-throughput protein-protein interaction data
Measurement: association by data aggregation

Genes (37):
AARSD1, BAG2, CUL2, ELOB, ELOC, FBXL12, H2AC20, H2BC21, H3-4, H4C6, HNRNPC, HNRNPF, HNRNPH1, HNRNPM, KDM1A, LAGE3, NEDD8, NRF1, NUDCD3, OSGEP, PSMC4, PSMD2, RARA, RBX1, RFC4,
RPL10, RPL22, RPS13, SNRPB, TP53RK, TPRKB, UBC, UBE2F, UBL4A, WHR1, XRN2, ZNF408
